Organism: Homo sapiens
Source: Orphanet rare diseases and associated genes

Associated genes (1):
- FGD1 (FYVE, RhoGEF and PH domain containing 1): disease-causing germline mutation(s)

Disease: Aarskog-Scott syndrome
A rare developmental disorder characterized by facial, limbs and genital features, and a disproportionate acromelic short stature.
Identifier: ORPHA:915
Parent terms: is a Malformation syndrome with short stature; is a Multiple congenital anomalies/dysmorphic syndrome-intellectual disability; is a Syndromic urogenital tract malformation; is a Genetic multiple congenital anomalies/dysmorphic syndrome-intellectual disability; is a Genetic malformation syndrome with short stature
